Organism: Macaca mulatta
Source: Gene Ontology annotations
Aspect: biological process
Evidence codes: IEA electronic annotation

Genes annotated directly: involved in, IEA (6):
NOG, DSP, POU4F1, LRP2, BMPR1A, TGFBR1

GO term: ventricular compact myocardium morphogenesis
The process in which the anatomical structures of the compact cardiac ventricle muscle are generated and organized.
Identifier: GO:0003223
Parent terms: is a ventricular cardiac muscle tissue morphogenesis
